Relations of Homo sapiens POTEG in curated interaction databases, through Pathway Commons

POTEG interacts with AP1G1 (BioGRID) [PMID 33961781]; AP1S2 (BioGRID) [PMID 33961781]; CUL2 (BioGRID) [PMID 33961781]; KLHDC10 (BioGRID) [PMID 33961781]; POTEA (BioGRID) [PMID 33961781]; POTEC (BioGRID) [PMID 33961781]; POTEF (BioGRID) [PMID 33961781]; POTEH (BioGRID) [PMID 33961781]; SCML2 (BioGRID) [PMID 33961781]; USP7 (BioGRID) [PMID 33961781].